# CHAR

Organism: Homo sapiens
Source: LncTarD

Positively regulated targets (1):
- PTEN (phosphatase and tensin homolog): Cardiac hypertrophy, ceRNA(miR-20b), cardiac hypertrophy(+); PMID 31465630

Negatively regulated targets (1):
- AKT1 (AKT serine/threonine kinase 1): Cardiac hypertrophy, ceRNA(miR-20b), cardiac hypertrophy(+); PMID 31465630
